# GID4

Organism: Homo sapiens
Source: miEAA, miRTarBase mature

microRNAs (81):
hsa-miR-590-5p hsa-miR-19b-2-5p hsa-miR-4722-5p hsa-miR-617 hsa-miR-548ap-3p hsa-miR-20a-5p hsa-miR-132-3p hsa-miR-548ag hsa-miR-26b-5p hsa-miR-362-3p hsa-miR-519d-3p hsa-miR-17-5p hsa-miR-4678 hsa-miR-1286 hsa-miR-4477b hsa-miR-454-3p hsa-miR-7856-5p hsa-miR-6854-3p hsa-miR-603 hsa-miR-485-3p hsa-miR-93-5p hsa-miR-548az-5p hsa-miR-21-5p hsa-miR-25-3p hsa-miR-106b-5p
hsa-miR-154-3p hsa-miR-548ai hsa-miR-4476 hsa-miR-539-3p hsa-miR-92b-3p hsa-miR-6124 hsa-miR-363-3p hsa-miR-6513-3p hsa-miR-19a-5p hsa-miR-548ba hsa-miR-487a-3p hsa-miR-329-3p hsa-miR-331-5p hsa-miR-6876-5p hsa-miR-2052 hsa-miR-216b-3p hsa-miR-3941 hsa-miR-143-5p hsa-miR-421 hsa-miR-5589-3p hsa-miR-526b-3p hsa-miR-183-5p hsa-miR-3685 hsa-miR-548t-3p hsa-miR-212-3p
hsa-miR-651-3p hsa-miR-155-3p hsa-miR-1252-5p hsa-miR-4257 hsa-miR-548aa hsa-miR-5579-3p hsa-miR-873-5p hsa-miR-20b-5p hsa-miR-300 hsa-miR-505-3p hsa-miR-92a-3p hsa-miR-3944-5p hsa-miR-367-3p hsa-miR-32-5p hsa-miR-634 hsa-miR-1271-5p hsa-miR-3942-3p hsa-miR-4533 hsa-miR-96-5p hsa-miR-8485 hsa-miR-381-3p hsa-miR-106a-5p hsa-miR-5681b hsa-miR-19b-1-5p hsa-miR-564
hsa-miR-182-5p hsa-miR-6505-3p hsa-miR-6847-5p hsa-miR-570-5p hsa-miR-6882-5p hsa-miR-548t-5p
